GO term: oviduct epithelium development
Species: Sus scrofa
Database: Gene Ontology annotations
Description: The progression of the oviduct epithelium over time from its initial formation to the mature structure. An oviduct is a tube through which an ova passes from the ovary to the uterus, or from the ovary to the outside of the organism. The oviduct epithelium is the specialized epithelium that lines the oviduct.
Identifier: GO:0035846
Parent terms: is a developmental process involved in reproduction; is a epithelium development; part of oviduct development
Child terms with annotated genes: uterine epithelium development (1)
Aspect: biological process
Evidence codes: IEA electronic annotation

Genes annotated directly (1):
- LHX1 (LIM homeobox 1): involved in, IEA
